Organism: Homo sapiens
Source: Enrichr library Rare Diseases GeneRIF ARCHS4 Predictions
Set type: genes associated with a disease
Resource: https://www.ncbi.nlm.nih.gov/gene/about-generif

Genes (200):
ABCD1 ACSL1 ADAM8 ADGRE2 ADGRE5 ADORA2A AMPD3 ANXA11 AOAH AP5B1 APOBR AQP9 ARAP1 ARHGAP27 ARHGAP31 ARHGEF11 ARHGEF2 ARRB2 BCL3 C1QC C3AR1 C5AR1 CASP5 CCR1 CCR5
CCRL2 CD14 CD274 CD4 CD40 CD68 CEBPB CHMP4B CHST15 CSF2RB CTDSP1 CTSS CTSZ CYTH1 CYTH4 DHX58 DRAM1 EFHD2 EHBP1L1 EHD1 ELF4 ELL EMILIN2 FCER1G FCGRT
FGR FMNL1 FOSL2 FURIN GBP2 GMIP GNAI2 GPR132 GPR84 GPSM3 GRAMD1A GRINA GRN HCK HCLS1 HELZ2 HLA-A HLA-B HLA-E ICAM1 IFI30 IFNGR2 IL10RA IL13RA1 IL17RA
IL4R IL6R IRAK2 IRF1 IRF5 IRF7 ITGAX LAMP1 LAPTM5 LCP1 LCP2 LGALS9 LILRA6 LILRB1 LILRB2 LILRB3 LILRB4 LITAF LRP10 LRRC25 LYN MAN2B1 MAP2K3 MAPKAPK2 METRNL
MGAT1 MMP19 MOB3C MPEG1 MSC MVP MX2 MYD88 MYO1G MYO9B NADK NCF1 NCF1B NCF1C NCF2 NFAM1 NFKB1 NFKB2 NFKBIE NINJ1 NOD2 NPL NUCB1 OGFR OSCAR
PARP10 PARP12 PFKFB3 PIK3AP1 PIK3R5 PILRA PIM3 PLAUR PLEKHO1 PLEKHO2 PML PPP1R18 PRKCD PSAP PTAFR PTGS2 RAPGEF1 RASSF5 RELB RHOG RIN3 RIPK1 RNF19B RPS6KA1 SBNO2
SECTM1 SIGLEC1 SIGLEC9 SIRPA SLAMF7 SLC15A3 SLC2A6 SLC43A2 SMAP2 SOCS3 SOD2 SPHK1 SPI1 SQOR SRC STAT6 STK40 STX11 STXBP2 SUSD6 TAP1 TBC1D2B TBXAS1 TCIRG1 TGFB1
THEMIS2 TICAM1 TLN1 TLR2 TLR4 TLR8 TMBIM1 TMEM127 TNFAIP2 TNFRSF14 TNFRSF1A TNFRSF1B TNIP1 TOM1 TPP1 TRAF1 TRIM25 TYMP TYROBP UNC93B1 VASP VSIR WAS ZC3H12A ZNFX1

Gene list: Rheumatic Fever
